lagging strand elongation
Mus musculus, Gene Ontology annotations

The process in which an existing DNA strand is extended in a net 3' to 5' direction by activities including the addition of nucleotides to the 3' end of the strand, complementary to an existing template, as part of DNA replication. Lagging strand DNA elongation proceeds by discontinuous synthesis of short stretches of DNA, known as Okazaki fragments, from RNA primers; these fragments are then joined by DNA ligase. Although each segment of nascent DNA is synthesized in the 5' to 3' direction, the overall direction of lagging strand synthesis is 3' to 5', mirroring the progress of the replication fork.

Identifier: GO:0006273
Parent terms: is a DNA strand elongation involved in DNA replication
Child terms with annotated genes: DNA replication, Okazaki fragment processing (2)
Aspect: biological process
Evidence codes: IBA biological aspect of ancestor; ISO sequence orthology; ISS sequence or structural similarity

Genes annotated directly (3):
- Lig1 (ligase I, DNA, ATP-dependent): involved in, IBA
- Lig3 (ligase III, DNA, ATP-dependent): involved in, IBA
- Pola1 (polymerase (DNA directed), alpha 1): involved in, ISS; IBA; ISO

Further genes annotated to more specific terms (1):
Dna2
